GO term: oxidoreductase activity, acting on paired donors, with incorporation or reduction of molecular oxygen, reduced ascorbate as one donor, and incorporation of one atom of oxygen
Species: Bos taurus
Database: Gene Ontology annotations
Description: Catalysis of an oxidation-reduction (redox) reaction in which hydrogen or electrons are transferred from reduced ascorbate and one other donor, and one atom of oxygen is incorporated into one donor.
Identifier: GO:0016715
Parent terms: is a monooxygenase activity; is a oxidoreductase activity, acting on paired donors, with incorporation or reduction of molecular oxygen
Child terms with annotated genes: dopamine beta-monooxygenase activity (3); peptidylglycine monooxygenase activity (1)
Aspect: molecular function
Evidence codes: IBA biological aspect of ancestor; IEA electronic annotation

Genes annotated directly (4):
- DBH (dopamine beta-hydroxylase): enables, IEA
- F1MV05: enables, IEA; IBA
- MOXD1 (monooxygenase DBH like 1): enables, IEA; IBA
- PAM (peptidylglycine alpha-amidating monooxygenase): enables, IEA
